Organism: Mus musculus
Source: miEAA, GO Annotations indirect mature

microRNAs (39):
mmu-miR-504-5p, mmu-miR-1192, mmu-miR-449a-5p, mmu-miR-466f-3p, mmu-miR-19b-3p, mmu-miR-709, mmu-miR-546, mmu-miR-129-2-3p, mmu-miR-144-3p, mmu-miR-449b, mmu-miR-324-3p, mmu-miR-34b-5p, mmu-miR-298-5p, mmu-miR-582-5p, mmu-miR-17-5p, mmu-miR-466o-3p, mmu-miR-34a-5p, mmu-miR-467f, mmu-miR-344-3p, mmu-miR-155-5p, mmu-miR-466q, mmu-miR-449c-5p, mmu-miR-101b-3p, mmu-miR-669f-3p, mmu-miR-1946a,
mmu-miR-205-5p, mmu-miR-495-3p, mmu-miR-466m-3p, mmu-miR-362-3p, mmu-miR-1946b, mmu-miR-363-5p, mmu-miR-34c-5p, mmu-miR-129-1-3p, mmu-miR-329-3p, mmu-miR-149-5p, mmu-miR-7b-5p, mmu-miR-340-5p, mmu-miR-101a-3p, mmu-miR-669c-3p

microRNA set: protein localization to microtubule (GO:0035372)
